KMT2B (lysine methyltransferase 2B) (part 6 of 8)
Homo sapiens, GTRD 20.06

Method: at least one ChIP-seq meta-cluster of the factor in the promoter, -1000 to +100 bp from the transcription start site

Bound genes, continued:
LYPD5, ENSG00000234811, UBTD1, CPQ, DSN1, DSCR9, AL160291.1, CLBA1, TMBIM1, AC100791.1, AC080013.5, FADS2, BCAM, TSPAN19, AC011445.2, WHAMM, AMIGO3, LYSMD2, AGMO, COX7A2, RAB34, COL4A2, ZNF74, TCF4, NDUFA5,
RRM2B, MDM2, AGO4, MIR4458HG, PTGER3, EIF4A3, MIR1293, ENSG00000169084, SFXN5, HCST, AMPD2, LINGO1, ENSG00000244676, CHCHD2P1, VPS72, IL17RC, ENSG00000280050, ANKRD20A18P, CPSF7, AC093010.3, CLUH, ENSG00000248587, H3C5P, CFAP97D1, SNAPC2,
IMPDH1, HID1, SQOR, NOD2, RLIM, TTLL3, AC145285.3, LOC730098, DIRAS2, AC092120.1, AC242426.2, LOC101927253, ENSG00000267581, CDK14, ENSG00000280014, OR2AT4, APTX, ENSG00000270419, COMMD10, CCDC71L, TEX10, LINC02872, SQSTM1, ANKAR, DUSP15,
MFSD12, TRIM14, PLD4, TMEM63A, VPS26BP1, PCGF3, MIB2, TBC1D5, ENSG00000282278, ENSG00000225416, AC079305.1, H2AX, RGS20, SDF4, RASGRP2, LINC02961, COQ8B, RNU6-455P, LOC124903031, THRB, AC022081.1, AP001469.3, AC005332.1, AL133467.2, MFSD6,
GCC1, LINC01350, CEP57L1, TSPYL4, ZFYVE21, ZNF610, GLTP, STX7, AL512506.1, NHEJ1, CCDC50, HMBOX1, AD000671.3, SYNGR4, CNTRL, AC097639.1, AL162258.2, IGHV1-69D, ARID1B, ADGRE2, SDC3, IFI35, SBNO2, PUF60, ATP8A1,
ROPN1B, ARPP19, ENSG00000251342, LOC124902752, SPMAP2L, FNDC1, ACP2, RAB42, FTLP10, BEAN1, URB2, AL157392.3, AC079949.1, BEST3, APOBEC3F, MAP4K3, AC008572.1, ENSG00000276718, LOC105370969, TEK, MYO3A, RHOG, NEXN, HLX-AS1, ENTPD5,
GLTC1, CD83, LINC00327, THOC2, ENSG00000250516, HORMAD1, SBK1, ENSG00000257135, DPCD, LRIG2-DT, ENSG00000274259, STX18-AS1, CORO1B, AC098850.2, API5, CECR2, ENSG00000267446, TYMP, SAMD4B, TBC1D12, KCTD14, TPTE2-AS1, BANCR, ENSG00000254610, ALG8,
AF279873.3, PNKD, MX1, ENSG00000237021, ZNF426, ENSG00000229961, UBA3, AC091564.2, LOC112268276, ENSG00000249069, AC105206.1, FSTL5, AC051619.7, ZNF226, CAPNS1, NFX1, PALB2, ENSG00000268742, ENSG00000279282, ATP6AP1-DT, MYCNUT, ENSG00000124224, RNA5SP492, MIR598, ZNF567,
TMEM50B, TBCD, GPR37, FZD8, GALNT13, METTL21A, ENSG00000233723, INKA1, CREB5, KCNJ2-AS1, RN7SKP97, CXCR6, SNORD24, HDGFL2, AC013565.3, ENSG00000279900, EYA1, ENSG00000259827, TMEM102, IL1RAP, RPL17-C18orf32, MIR193BHG, PIK3CA, OLIG1, MAVS,
AKAP10, AC002091.1, ENSG00000254274, M6PR, COX7C, VN1R11P, TPD52, ENSG00000260669, AGPAT2, GRIA2, ENSG00000250244, C1orf198, RPSAP46, KIF26B, JSRP1, AC015522.1, MYPOP, TOMM34, MTRR, NOB1, RNU7-6P, PTCD2, FBXO6, AC022364.1, PALS2,
CTBP1-DT, CSGALNACT2-DT, ZNF337-AS1, ENSG00000254554, CCDC159, CLDN6, TBX1, FMO5, DEFB124, SRSF10, LINC02453, INPP5K, FN3KRP, STOML1, SEMA3G, TYROBP, TTC7B-AS1, FAM217B, ENSG00000213509, CAV2, KCNIP2-AS1, ENSG00000237786, ABHD13, CWF19L2, GET1,
AC006064.1, CHMP6, DTX4, RDH10-AS1, ANGPTL6, ENSG00000266969, CATSPERD, ENSG00000272459, RNA5SP104, DIS3L2, SUCLG2, PLIN3, IRAG2, AL645608.8, MIR3142HG, ADISSP, ANKRD37, NSMCE4A, LOC642361, AL138895.1, RASA4, RAMAC, AC006213.2, UACA, SNORD63B,
ITGAL, COL4A5, PES1, ANKRD26, HOXA11-AS, EXOC8, PEDS1, XKR7, NIBAN1, RBM18, LINC02613, ENSG00000227398, DHX30, ATP2B1, CDPF1, AP002761.2, ATP5F1C, LRRC75B, SETD6, SEPTIN3, CCDC51, HEXA-AS1, LINC02473, ZNF700, SURF1,
ENSG00000267121, AC107294.1, ENSG00000228404, ACRBP, ZNF714, FOXN3, GCSAM, EFNA4-EFNA3, ENSG00000227962, NHLH1, RPA2, ENSG00000255010, CDCA5, ENSG00000235912, FBH1, GTF3C4, ENSG00000279011, LOC105371062, BCAR1, ENSG00000229647, ANKRD36, KBTBD11, C10orf67, SNORD9, ENSG00000231154,
IGLV4-69, GPATCH3, SUOX, LINC02901, ENSG00000256774, RPS20P25, DUS2, FAM111A-DT, DDR2, AC004975.2, ZNF445, LOC105372253, PDE4C, HOXA1, NCF2, ENSG00000159216, ENSG00000253181, VTRNA1-3, RNU6-588P, AFF3, LINC02981, AC064836.3, ENSG00000257818, PHLDA1-AS1, CHAC2,
ENSG00000262691, GPSM2, TTLL7, RN7SKP128, LOC100506235, ENSG00000259910, OBI1-AS1, CFAP97, AC005256.1, TRGV10, HHIPL2, AGPAT4, RNU6-415P, CHRNG, SUV39H1, ATG4C, SLC43A1, ZCCHC24, RNF223, ENSG00000204860, GLRX5, AC087388.1, VWA7, MRPL30, LINC01353,
SENCR, NDFIP2, CTSE, CCDC144CP, TMEM179, LINC03235, CHST12, SLC35E2B, AC125611.3, UQCR10, ENSG00000271040, USP46, C11orf68, ZNF488, ENSG00000231392, ENSG00000257155, AKAP13, BAG2, TTBK2, PCDH12, ENSG00000231170, GP9, FNDC11, AC132872.1, SNORD12B,
ENSG00000253173, CC2D2A, PLXDC1, ICAM2, ADAMDEC1, ENSG00000260475, AC131212.1, ENSG00000271616, AC016405.2, RPS7P8, PDGFA, CCNO-DT, NDUFB10, ENSG00000275646, PRPF18, CTC1, ENSG00000272967, TSPAN4, ARF1, TAF1, H3C11, GPAM, CFAP20DC, MTHFS, MIR365A,
CYBC1, AC008667.4, GALNTL6, ADH4, HACD1, DTHD1, HDAC11, SELENOOLP, SUCLG2-DT, RABGEF1P1, FKRP, AP5M1, DHX36, THTPA, ZNF79, BLVRA, ATP9A, ENSG00000245281, LINC01569, ENSG00000273432, ENSG00000259687, PLEKHM2, ELOVL1, NR3C1, GPR146,
ZNF726, MLC1, PTDSS2, DCAF7, ACBD7, IST1, RNASE6, ZNF471, SSBP3, AC068389.2, APEH, AC103726.2, ENSG00000224607, IPO9-AS1, SERP2, SMOC1, ENSG00000258380, ATP6V1G2, RPL28, ENSG00000279691, DDX27, ENSG00000254780, AL513211.1, MAP4, SYTL4,
MARCHF3, ENSG00000267375, RPL12P24, DTWD1, CPLX2, AKIP1, CEACAMP10, TRAF3IP2, ENSG00000236712, PER3, SAT2, LIX1L-AS1, CSRP1-AS1, ZNF572, KCNJ11, PLIN2, ADGRG5, PRSS16, AL161772.1, RNY4, IBA57, BMI1, MIR4726, AC090630.1, ZNF132,
LIN37, AC003982.1, NFIA, IMP4, AC010267.1, TMEM229B, SNORA14B, PTGS2, IER2, PDE4B, ANKRD54, GIPR, FBXW2, GCOM1, RN7SKP10, PEX14, ZNF606, AC011445.1, AC093788.1, ENSG00000224321, ZNF641, SMARCD2, RIGI, PDXDC2P, LINC01091,
ENSG00000269921, MIR34C, AC125603.3, CACNA1A, ENSG00000224366, SBNO1-AS1, AC005696.1, LOC100419806, PNISR, ENSG00000274430, MTCO1P51, EPOR, FIZ1, SLC27A4, SUCO, SLC51B, RAC3, ZNF354A, LPAR5, GLYCTK, ENSG00000259712, ENSG00000224933, TM9SF1, ENSG00000260714, CAMTA1,
YME1L1, TUBG1, ACSF3, AC092849.2, CRACDL, TRAF5, RASSF9, SOCS3-DT, DNAH10, PLPP5, UNC5A, AMBRA1, PDE3A, ENSG00000116957, MKS1, AC092117.1, NADSYN1, ANXA8, ATMIN, ENTPD6, ENSG00000251187, ENSG00000266885, MTMR1, ADM5, PITPNA,
BASP1, ENSG00000278852, PABPC4L, TDRG1, MAP2K7, CIB1, ENSG00000260209, PRKAR1B, MIR3935, ENSG00000253893, CEBPZOS, ENSG00000279450, ENSG00000213761, RPL21, ALDH18A1, ENSG00000230091, WDR91, DLX6, STOML2, ENSG00000234535, CCDC107, SLC25A11, LINC00592, PKN3, GPR19,
RAB27A, NPRL3, LINC02022, POLR3F, WFDC1, RPL34, TUBA1C, BPGM, Z82214.1, EGR1, ANKRD23, ENSG00000259943, ZNF365, LINC00933, CASTOR3P, SERPINA6, APIP, LOC127814295, RPL35AP10, AL590787.1, ZNF703, RN7SL820P, ITGB8, CASD1, STARD5,
CYTH1, TECPR2, ENSG00000276673, CLIP2, TMEM135, BBS9, CALCR, MED6, RAD51-AS1, RN7SKP235, LMLN, ASAP3, ELL3, CALCOCO2, ZNF571, MRPS35, CCL25, AIFM1, AL139288.1, ACOT2, ATPAF1, ILRUN-AS1, MICOS10-DT, XRCC4, ENSG00000228839,
VRK3, SKIL, NDRG4, SHB, H3P11, ATG9A, AP003068.1, LLGL2, AC124067.4, PKD2L2, AKR7A2, PDK1, ENSG00000270588, SESTD1, TMEM170A, NCDN, ENSG00000272277, AL035420.3, SCML4, ITPKC, ENSG00000248015, TMTC2, ABCC5, SETD2, SETBP1,
LINC01504, ODAD1, KDM1B, AMOTL1, KCNK12, ENSG00000139323, IL12A, IWS1, DPH1, EGR2, TUBA1A, PLCD3, ENSG00000263963, AC019254.2, KRTAP20-4, ZNF320, BICRA-AS2, RAB37, MIR3913-1, ENSG00000224555, PTENP1, AC133552.5, HACL1, TADA2B, H1-2,
RPL12P37, GGT5, ATP5F1E, MRPL18, ENSG00000227666, RELL1, RGS18, RNY4P7, SLC46A3, OR2A7, ENSG00000278020, ACVR1C, GLRA3, ENSG00000258981, FCHSD2, NOG, RTEL1-TNFRSF6B, ENSG00000273618, ARL14EP, DCDC2, AHRR, CCAT2, NR2C2, SNX7, SNAI2,
FAM114A2, ZCCHC2, BEST1, ENSG00000258282, ENSG00000225914, DYM, PAGR1, AC020913.3, ZNF48, ENSG00000260285, GNL3L, ERICH3, IQGAP2, MIR129-2, AGTR1, TSNAXIP1, CUL7, ENSG00000263809, HILPDA-AS1, ENSG00000274549, INSIG1-DT, PRKAA2, PPARGC1A, TOR1AIP2, FRRS1,
IL10, LSM7, SLC14A2, MIR642A, CDC42BPA, METTL14-DT, PLEKHO1, NR1D2, ENSG00000255819, AL390066.1, PITX1-AS1, LINC00863, HDAC5, GCNT2P1, CCDC13-AS1, DCP1A, DDX42, CYB561D1, ENSG00000232963, DEFB122, ENG, LOC124900524, RNU6-1201P, U62631.1, OTOP2,
PRRG1, IFT27, LOC105371083, AC025162.1, AL512288.1, SMIM30, LARP7, SNORD13, CDH2, DHX57, ZNF367, INSYN1, MTFR1, ZBTB18, AC092431.1, BIVM, ADGRV1, C8orf48, CD276, NUDT11, AL161640.1, RNASEH2A, LIN28B-AS1, BMF, TSHZ3,
NIPSNAP2, HRH3, RN7SKP175, ELOA, TTN, ENSG00000283189, RNF38, MIR4635, ENSG00000259409, MAP6D1, CD48, FAM167A, TMC6, CCDC138, PHOSPHO2, KIAA1958, RAB29, AMZ2P1, GUF1, ENSG00000237846, DRD3, NELFA, AC104662.2, ACSM1, ZNF180,
ZNF689, FBXO44, BICDL1, CYTH3, CDK9, CFAP53, TAS1R3, PRECSIT, FZD1, DERL3, AC068724.1, ARHGAP26, B4GALT7, EPHA7, UNKL, NUDT12, MSH6, SERPINA11, WDR24, AKAP1-DT, ENSG00000249738, ENSG00000224459, KRT10-AS1, CYP2U1-AS1, TIGIT,
ENSG00000268266, SYNM, ENSG00000269026, ENSG00000278113, KHDC1, KLHL13, AL359764.1, SMG9, COL12A1, AL513314.1, ENSG00000282206, SNORD55, UCP2, HCRT, ENSG00000272384, LYSMD3, COX10-DT, MYOF, ELAVL2, FGFR2, EID2, RPL30P16, UFC1, CXCR5, ENSG00000279708,
MIR5696, LOC124904613, FAM114A1, RNU4-1, GMEB1, OXA1L, AP003100.1, SNX20, FTO, SCN2A, LINC00466, AC040914.1, TSR3, ASB7, TARS3, ZNF619, SPPL2A, AL033384.1, ENSG00000281855, ASPHD2, CEP43, DLG5, RNF141, ZNF518A, CYC1,
AC108673.2, BTD, PRELID2, SNX31, BAG4, PARP16, SRPRA, SCMH1-DT, HP, EDARADD, TBC1D9-AS1, PEX11G, GOLGA8B, TMEM191A, TMEM222, LINC00898, DESI1, POMK, RAB35, ENSG00000270673, VAPB, SLC30A5, BMS1P4-AGAP5, NEAT1, ENSG00000272617,
LEMD3, LOC124905134, AC083900.1, FIGNL2-DT, ZNF625, EPDR1, PRR12, FZD10, MORC4, UBR2, ASS1P11, GOLT1A, ENSG00000279673, NOL11, AC233992.1, KPTN, ZNF295-AS1, ENSG00000231294, GOLIM4, MICAL3, RHBDF2, ADSL, AC022784.6, TOMM40L, DENND6B,
RFFL, TMEM160, AC002558.2, ENSG00000261029, NHSL3, ENSG00000283299, CCNF, SLC27A3, USP5, ENSG00000267733, SPA17, CYP51A1-AS1, LOC105372738, AQP1, LINC02846, EIF1AD, IFT70B, ZNF717, MRPL2, ZNF557, JAML, GABRA3, FRMD3-AS1, WDR35-DT, TMCC1,
FBRSL1, SBDSP1, TRAJ12, DNAL4, ECE2, BNIP3P10, RPLP0P3, AC080129.1, F3, RNVU1-34, ZSWIM7, AC124861.1, TRPC6P9, MIR6782, MT-ND2, SAA2-SAA4, GNAZ, ENSG00000227959, AL354726.1, MYO5A, SLC2A3, TTC21A, PROK2, ALDH1A2, AC118755.2,
TEX14, FARS2-AS2, ENSG00000247844, PCSK1, ARFGEF1, ENSG00000253794, ANGEL1, POM121C, PSAT1, FBXO38, BAD, ACTR2, SIGLEC15, LINC01586, LINC01535, PEA15, HNRNPA1L2, PNPLA3, CHMP4B, LYRM1, MAP2K4P1, DCTN6-DT, TMEM181, TMC7, FRMD6,
SEMA3B, TMEM179B, METTL23, ANAPC16, MIR210HG, NIFK, NUDT1, ALKAL2, ENSG00000279789, MIR4795, POLK, SEC22A, MTARC1, SPEF1, LDC1P, CYTH4, ENSG00000270132, UNKL-AS1, RIDA, HDAC7, CLCN6, AASDH, DEFB135, ZNF224, NUCB1-AS1,
SFXN4, CRYGN, AC021016.3, AGAP3, PRRC2C, EMILIN2, HSDL2, RSL1D1, RPL23AP18, ENSG00000259609, SMYD1, NCAPG2, LINC03016, ZNF280D, RORA-AS1, AC090970.1, CDKN2AIP, NRSN1, CISD2, RPL13A, SEL1L, C2orf80, SH2D3A, ENSG00000232903, ELMO2,
LOC101927609, LOC124900217, BCL11A, AC142472.1, ERICH1, PHB2, TMCO2, EIF4EBP2, EPHB2, FER, PITPNM2, ITGB8-AS1, FAXC, TMEM65, C6orf136, ANTXR2, MARVELD3, UBXN4, SNRPC, TARM1, AAK1, SAP30BP, AC073508.3, AL355472.3, ENSG00000226510,
MRPS28, LUADT1, GPATCH11, ADAMTSL2, MRC2, FOXA3, ENSG00000251298, TMA7, RNF212, RIC3, DENR, EXOC3L4, FMO1, ACTA2, RN7SL328P, ZNF212, ENSG00000260537, YPEL2, HTR5A, LINC01770, ENSG00000259615, ENSG00000227135, IGFL2-AS1, AKIRIN1, ZNF160,
GDNF, MARS1, ENSG00000231070, SP5, ZNHIT2, DLGAP1-AS6, ACO2, RAC1P8, AC243960.1, LINC01931, ENSG00000218965, INTS15, CA14, FOXJ1, DNAJB2, C8orf76, STAG3L3, ABCA10, SNF8, HS2ST1, LINC00921, SEC11A, ENSG00000217862, ENSG00000282501, ENSG00000273537,
OSER1, USP38-DT, CENPA, GNG12, ARMC10, RPL21P117, ENSG00000260018, FOCAD, ENSG00000276386, MCM2, KRT222, BDP1, COX7CP3, KLK13, AKR1A1, MIR762HG, KCNMB4, AIP, PRRG2, RNASEH1-DT, METAP1, DHX34, BATF, FAM178B, LILRA1,
PNMA8A, UTP14A, PRPH, PFN2, CSTF3-DT, PUS7, SLC22A23, PDYN-AS1, IFNAR2, HDHD2, ATP8B1-AS1, HYI, ASB2, ALG10B, AL031665.2, RNF126, ARVCF, TBX15, RDUR, SERHL, DNTTIP2, RPS6KA1, PUS10, HSPA12A, ENSG00000267676,
TMT1A, ENSG00000270666, NECTIN4, PRRG3, ABCE1, ENSG00000253917, ENSG00000217094, PRKAA1, ADA2, FGF12-AS2, ADAMTS14, BTBD1, ANO7, DLL1, SLC17A7, NCAPD2, ENSG00000232406, HCFC2, CETN2, CD163L1, SUPT4H1, KCNC1, STK17B, TNFAIP1, AC007991.2,
MANCR, SYF2, AREL1, SLC1A5, AL021707.8, CEACAM16-AS1, PRRT2, RASL11B, DGKB, C22orf46P, MSX1, CCL3L3, OGT, ZNF316, GFUS, SCRN2, VKORC1, EIF4E1B, NAP1L3, ENSG00000283228, N4BP2L2, RB1-DT, SPIN4, ARHGAP45, SNX9,
LINC02875, CHN1, SYTL3, PTPN7, PARAIL, KCNK17, MIR3180-5, ENSG00000151067, CIMAP1B, LINC02611, UTP4, PPP3CB-AS1, FUBP3, LINC00473, CDK5R2, ENSG00000233613, PAQR5, PTRH1, TTC39C, ENSG00000227201, ENSG00000268510, AL513320.1, AL139099.4, SCD, PIK3C3,
MISP3, ADORA2B, ZNF333, WDR11, EIF6, GPALPP1, CDK5RAP3, PPFIBP2, ENSG00000283151, PAX5, MYO1B-AS1, LBHD1, RNU6-107P, ENSG00000224043, PTGES3L-AARSD1, LONP1, LRRC17, SKIC2, AC073842.2, HNRNPDL, GTF2I, KLHDC7A, IRAG1, FCGR1A, UPK2,
ENSG00000238045, PGPEP1L, ENSG00000214145, B4GALT2, NHERF2, ZNF789, ENSG00000269954, FAM20A, AC005486.1, ENSG00000261711, SPRING1, HSPB6, IRAK1, PDIA6, ZBED3, COX10, RPL36, POT1, AL354892.2, CCDC91, PTTG1, MBOAT7, TBCEL, ENSG00000267858, SOWAHC,
BRD3, NTAN1P2, LINC00896, ENSG00000229161, CEACAM4, AP003119.3, HOXD8, SHC1, CACUL1, ZFY, C17orf75, RBM4, TTC7A, LINC02366, CBX6, RNU6-316P, LOC105374780, CARF, RRN3, PRKY, EPS8, AL157904.1, TTC33, AC015967.1, CST9LP2,
ZC2HC1C, THUMPD3, POLE2, ENSG00000223653, ENSG00000186854, RAD51D, CYP1A1, HEATR5A-DT, CYP4F36P, AC023347.1, LOC101927839, TG, ERBB3, ADAMTS12, AL353651.1, CRACD, DCDC1, SUPV3L1, AC007731.3, ERF, ADPRH, AL391497.1, TUG1, MTMR9LP, HLA-DRA,
DDX6, KANSL1L, SMIM10, JAKMIP1, AC027237.4, NUP214, DYM-AS1, CAPN3, ASS1P1, RABGEF1, MTERF4, LRP5, IQSEC1, ENSG00000229927, GNPDA2, LOC105373223, ENSG00000228265, TEPSIN, ENSG00000283156, ELK1, ERCC6L2-AS1, BAP1, KRTDAP, EIF3J, ST8SIA1,
TUBA4A, MIR4515, RNU6-678P, TENM4-AS1, PLD1, ENSG00000253217, CUL4A, RAB33B-AS1, ARMC8, ENSG00000255254, DHRS13, TNFSF13, CKAP4, ZNF428, TMEM105, RAMACL, SULT1C3, ENSG00000232630, ENSG00000263366, ENSG00000252011, AC005291.2, ENSG00000276784, VPS50, HAPSTR1, AC020934.2,
STK4, ENSG00000238266, ENSG00000258457, PUS1, CCDC69, ZNF511-PRAP1, ENSG00000234282, DHX33, RAD21-AS1, ISL1-DT, ZNF284, EXT2, SYT6, MRPL11, ENSG00000272762, ENSG00000250914, TMEM255B, ENSG00000238063, ENSG00000251438, PELI3, PRKCZ, ENOSF1, BARD1, AC012615.4, LOC100128362,
CYBA, IMMP1LP3, LOC105370941, RNU6-9, ENSG00000258881, ENSG00000259984, SYDE2, ATP6V1B1, AC006157.1, URB1, CPLX3, VIRMA, AC010223.1, PIEZO1, LINC01007, AC087749.2, ENSG00000235415, SUSD5, MIR551B, ENSG00000279259, ENSG00000282840, SNORA48, ESCO1, ENSG00000228512, CCT7,
ENSG00000248145, SMUG1, EDRF1-DT, TRIM35, PIK3CA-DT, TRAJ7, DNAJC13, FAM86C1P, ADD1, ZNF44, REV1, U2AF2, LINC02572, ENSG00000261220, ENSG00000279348, MINDY1, ENSG00000223935, AP003354.2, PRKCQ, ZBTB45, RNF169, ENSG00000280671, RHPN1-AS1, NRXN1, AL136298.1,
ENSG00000225720, BTBD8, IL1B, STAMBP, RERE, CEMIP, NTAN1, ZFP28, AF129408.1, AC087752.3, AC015845.2, PSKH1, TMEM255A, AL008718.2, ENSG00000226659, DNM2, RAB4A-AS1, ZNF800, AC048341.2, RAPGEF5, MIR4439, NARS2, ABCB8, LYSET, ADAM29,
MACIR, RC3H1-DT, GJA3, ATP6AP2, FFAR3, HTT, ENSG00000267188, LMBR1L, SRSF1, SLC34A2, PDK2, AC006482.1, LILRB4, ST8SIA6, C5orf63, GAS7, RNF32, ZNF280B, LINC01108, ENSG00000244301, ENSG00000270591, NCAPGP2, WDR82, CBX5, CDKN2B-AS1,
S100A6, ZNF833P, HSPBAP1, ACBD5, SLC39A4, ROCK1, RN7SL477P, LINC01410, AC015987.1, ENSG00000276490, ENSG00000188185, ENSG00000197670, AL359551.1, CBX8, ZNF582, LOC284788, DOK3, C1orf53, LINC01704, STAC2, DNAAF6, ENSG00000269307, ENSG00000254929, PLPP1, AC022154.1,
CPNE8, ENSG00000279048, CRIM1-DT, CDCA2, C17orf100, AC006967.2, ZNF449, HTR7P1, SLC26A4, CCDC191, LOC102724023, ABCG2, COL9A3, SERPING1, ZNF764, MTHFD2, LINC00410, HSPA2, AC026803.2, RNFT2, ELP2, ENSG00000230165, AC138466.1, SLC16A7, SPRYD4,
SMARCC2, PCSK5, ATP6V0CP3, LINC02863, WBP1, DUSP8, RNF207, C5orf15, CWH43, LRRC24, ARF6, LIPA, ENSG00000235945, TTLL12, ROPN1L, TEX22, ACSF2, PLA2G4D, KLF2-DT, AK8, FYCO1, TK2, ENSG00000273812, RPL9, NALT1,
HECW2-AS1, SHPK, PRADC1, GPR78, PRR5, ZNF200, ENSG00000232912, WEE1, TRIM25, AC114956.1, NDUFAF1, LOC105371129, TMEM259, MIR95, MIR3912, PNPO, DZIP1, SLC6A12, ZBP1, COMTD1, OR7E14P, AC022146.2, LIN54, SPTBN1, LDAF1,
NFKB2, COX6A1, RAB30, GAPLINC, IDNK, MFAP3, CEBPE, AP001496.1, PROSER3, ENSG00000228903, OLFM2, DNAJC6, MTMR2, C8orf44, SIGLEC10, KCNJ9, RN7SL570P, PPP2R5CP, SNORA18, ENSG00000246596, LOC124904544, LRRC70, ZNF506, PREX1, MAP7D3,
PLEKHH1, CNOT4P1, CCNT2, TBC1D10A, TRPC5OS, TVP23A, ENSG00000269546, THAP10, AC008543.5, SLC25A12, RAD51C, PSPC1, AC011586.1, ENSG00000273860, TAF1A, SENP8, SNORA80D, CCNYL1, UBOX5, RNU7-27P, ENSG00000283627, PLOD1, MIR924HG, MIR3922, ENSG00000280331,
PCGF5, AC009127.1, HCAR2, ENSG00000257622, IPO5, MAP4K3-DT, MIR200C, ENSG00000275944, MROH7, MTFR1L, HERC3, RNF44, TASOR, ENSG00000231856, TMEM145, GDF11, FGFR1OP2, ENSG00000217539, HS1BP3, ACBD4, TBL2, SNORD73A, RNVU1-3, FADS3, ENSG00000283196,
ENSG00000261202, MRPS23, LYPD1, CREBRF, ZNF600, MORF4L1, ENSG00000279488, MYDGF, AC073263.2, RAB8B, MMP25, PEX5, PHF14, ELOB, LOC285804, WBP11, PTGES2-DT, LCP1, MPHOSPH9, ITGA2B, ZNF473CR, HYAL3, PRDM16, ELP1, ENSG00000275693,
MZF1, ZSWIM1, AGTPBP1, MYB, CCDC71, LOC124900414, USP27X-DT, CDC40, CAPRIN1, ARL6IP6, AC011510.1, NPY, ENSG00000224727, IGLJ7, ENSG00000251802, NME7, LINC02265, MRI1, AL161896.1, ACTRT3, AC080011.1, H2BC14, LRRC8C-DT, DNAJC18, SHISA4,
CENPN, ENSG00000279063, HCN1, PTPRD, TIGD2, MREG, GABBR1, AC135050.4, ENSG00000267376, RAB43, AC022182.1, ENSG00000270705, ENSG00000223899, GTPBP2, ETV3, INSIG2, ENSG00000259717, CPEB1-AS1, AC093627.3, ENSG00000279613, TMED2, AC083880.1, NPIPB2, MGA, AC010271.2,
GRK2, FOXD3, KRTAP6-2, ENSG00000269460, ENSG00000270748, DIP2C, FABP5, AC093752.2, ENSG00000235910, ENSG00000267658, ENSG00000237193, LINC00937, GTF2A1, ENSG00000232702, MIR9-3HG, PHF13, RNU5F-7P, ZWINT, WIPF3, KCNE3, ENSG00000259589, ENSG00000251682, NOA1, ZNF783, SERAC1,
AJM1, PSMD7, CLK3, BICD1, MATN1-AS1, MMD, VDAC3, MYO1E, KIF26A, CXCR4, MIR3928, CASP8, PSTK, RNU4-60P, AC022706.1, CDK5RAP2, RNU6-291P, TRAM2, HTRA2, ENSG00000239985, SCIMP, ILKAP, FAS, AL137027.1, CPEB1,
EXTL3, ZNF358, SFTA1P, FOXP1, RNU6-724P, FLNC, SYT8, PPP1R11, UBE3C, SVIL, MAP4K5, JMJD1C, SH3GL1, AP003500.1, ENSG00000244153, ENSG00000253483, TMTC4, TMEM158, NECTIN2P1, CCSAP, TMEFF1, CHST14, CD1D, PORCN, RPAIN,
XNDC1N, NEK3, SPATA2L, ENSG00000259826, SLC9A3-OT1, ENSG00000278643, ENSG00000260233, RNF149, SRXN1, ENSG00000250667, SMIM10L1, AZIN2, CSDE1, C12orf56, ENSG00000259130, SLC45A2, ENSG00000258290, ZNF747, PRPSAP1, GLG1, JPT2, IRX5, TTC36-AS1, PKHD1-AS1, TTLL9,
PGAP3, ENSG00000255121, ELMO1, VMP1, ENSG00000275361, USP31, GAR1, BRI3, LCK, FZD10-AS1, ABHD2, DUSP5, GM2A, ZBTB38, PALD1, LMNA, ZNF771, ENSG00000249773, SCN4B, TNFRSF13C, H2BC17, DNALI1, AL357033.3, TRGV1, ENSG00000275406,
FBXL9P, C6orf89, ENSG00000272980, GALNT7-DT, ENSG00000237490, PTPN22, USP11, MIR3646, TRIB2, NDUFB1, CSRP1, ITGB7, FTLP20, ZNF324, CLK1, RHPN2, ENSG00000178596, LRRC4, DES, AC079466.2, CNTNAP4, ENSG00000238166, PAIP2, ENSG00000245330, EDIL3-DT,
ENSG00000258674, ACAD11, SPO11, RN7SL181P, ADO, ENSG00000251735, GUCY1A1, PPP3CA, AL049780.2, DHRS7, ENSG00000273444, MT-CO3, BECN1, AC004803.1, AC104170.2, Z94721.1, IFI27L2, PLBD1-AS1, CHD8, KPNA5, C18orf54, ENSG00000277524, CMAHP, MED16, EBLN3P,
EFL1, FES, SLC2A12, ENSG00000280194, CNIH3, AC104389.5, ZC3H12D, ARHGAP10, PDE7B-AS1, PPARGC1B, CAST, ZHX3, ENSG00000283023, AF131216.4, ARHGEF26, FAM186A, AARSD1, IL4R, ENSG00000214369, NUBPL, MLX, SPECC1, LNC-LBCS, SOX8, SLC9C2,
CUL4B, ARHGAP25, ELOCP18, AC078880.4, SYT5, RRS1, STK32C, RABL2A, ZNF252P, AC020611.2, GPR176, PROSER2-AS1, NAB2, LOC124903750, AC022596.2, CCDC122, WASHC5, ENSG00000256594, FYN, PELI2, LAMC1, LOC100652967, GK, CD81-AS1, DEPDC1B,
LSM6, PAFAH2, WDR4, TSC22D1-AS1, ANKRD10, GRIN3B, IGFL3, DNAAF2, YIPF6, ENSG00000270491, MRM2, CTB-30L5.1, SPINK5, ENSG00000275437, MTMR14, PTEN, NCK1, ENSG00000264057, EFCAB6-DT, NOC3L, ENSG00000181135, AL359258.2, RAB5C, AL445190.1, METTL25B,
AC025031.4, ENSG00000255054, LYPLA2, TBILA, WDR62, EEF1B2P8, RAET1E, ZNF410, CHRM1-AS1, DDX50, SUFU, ENSG00000228144, ENSG00000279775, DHCR7, ZNF837, PSMB10, NREP, RBM33, SAFB, MIR4500HG, WDFY3-AS2, LPGAT1-AS1, ZNF10, B3GNT3, ENSG00000230731,
CNIH2, ENSG00000239969, TLE2, ARHGAP40, ENSG00000279719, AL139384.2, TMEM30A-DT, NIPSNAP3B, PLEKHO2, TJP1, CERS4, FLI1, ENSG00000239899, LIN7C, CDC50A, CCDC78, AL160408.2, GOLPH3, MEGF11, ERV3-1, ENSG00000225506, ERBB2, ENSG00000233483, CRPPA, MINDY4,
EIF2D, LINC00112, MIR6768, PKIB, ENSG00000279576, AC108449.1, ENSG00000254273, ALKBH3-AS1, KCNAB1, AP001596.1, PWWP2A, HSP90AB3P, AC119427.1, AC009522.1, AC009093.2, CHRNA1, ENSG00000167807, TNS4, QTRT1, SNORD95, GSR, FARP2, CYP4F12, LOC124902847, C2orf76,
FUNDC1, SSRP1, LINC01778, RNU6-653P, CD37, PLCL1, PKD1L2, ELMOD1, PITPNM3, TPI1, HAX1, YBX1, SIGLEC6, GDA, GET4, ELMO2P1, NWD1, KRT36, FANCB, ATXN10, AL360268.1, ATXN7L3B, DHX40, S100A11, PRDM6,
PISD, COASY, JADE2, CSGALNACT1, GPN3, AC024909.1, AC006115.1, ENSG00000275201, AP001972.2, ZFYVE19, AC026471.1, ZBTB49, ZYG11B, FPR1, MICU3, MT-TL2, LINC01606, GNL2, PLA2G15, SLCO2A1, GAMT, BORCS7, ENSG00000224093, LTAP1, SIRPG,
CYP4V2, PLD5, SLC51A, GJC1, ENSG00000256810, ENSG00000271137, DDX10, ZMPSTE24, STK11, AC015912.1, ENSG00000273331, ENSG00000258691, CCDC85B, LOC105375753, C22orf39, IDH1-AS1, SCN5A, CFD, SLC39A10, MEF2C-AS1, IGF2R, HGSNAT, PKD1-AS1, BNC2, CCDC121,
TGFBR1, AC008676.1, AF230666.1, FOXRED2, MBNL3, LEO1, C12orf76, ADAM20P1, RN7SL38P, FGD4, RABGGTA, AL162171.1, NXN, TPK1, MCPH1-DT, CDC20B, LOC101927608, ENSG00000240404, ENSG00000265758, DSE, FAM168B, PCDHB9, MAP3K5, H2AZ2-DT, TMEM218,
RDH5, COPRS, CD28, ENSG00000259404, LAX1, PDCD6IP, ENSG00000267740, AP000347.2, MIR4668, NUP107, SH3KBP1, RPL27, HAVCR2, GNB5, GPS1, KIFC2, PDCD2L, HERC4, ZNF587, ENSG00000265818, ENSG00000257649, ENSG00000257345, ANKDD1B, ENSG00000213036, ENSG00000232104,
JCAD, UNC93B1, MRPL41, ENSG00000253496, VLDLR, ARGLU1, ISL2, ENSG00000224916, LIFR, SEC16A, MAPK12, LTB4R, PRCD, RNU11, HMOX1, SLC28A2-AS1, MORC3, MON1B, NHLRC3, ADGRA3P1, PTPA, ENSG00000236030, AL162713.1, AC092143.2, LOC105372990,
AXDND1, FAM107A, LOC107986453, NUDT2, ENSG00000226942, TUBGCP3, OSCP1, DDX59-AS1, ENSG00000243479, ENSG00000272657, ENSG00000260012, SLC2A13, FLT1, SCAMP1-AS1, WASF3, IL9RP4, MYRIP, C6orf62, SERPINE2, ZSCAN1, OLMALINC, SMYD5, CDK8, AC104461.1, ATG4A,
DECR1, DIS3, MANEA-DT, CDKL1, CRBN, LINC02985, KRTCAP2, RFC5, SLC44A1, LINC01567, GLE1, MRPS6, Metazoa_SRP, AL356441.1, DNAJB14, ANKRD65, CTSF, AC006504.7, ENSG00000229612, PAICS, CCDC33, TPD52L2, GSTM2, USP32, SMG1P5,
AC117498.1, CFAP119, TMEM184C, RAB8A, ENSG00000231471, MTPN, ZNF17, TM2D3, RN7SL333P, MIR100HG, PRR3, AL008721.2, PRSS21, ENSG00000277511, TRPC6P5, CADM2, CTSB, TMEM191C, SAMD13, MRPS5, POTEF, LRRC9, NEMF, NPAS2, RNU6-237P,
LOC124900516, RNA5SP21, AC025766.1, AURKAIP1, FLII, ENSG00000232486, MMP28, MYL1, ZNF830, SMG8, SYCP1, OR2W6P, FOXA1, PIGM, HARS1, CD22, TCEA1, MOCS3, TOGARAM1, DCT, ENSG00000249085, ENSG00000234896, BRWD3, ERFE, C2orf78,
SLC35A4, THAP1, ENSG00000234062, SMIM1, ENSG00000269622, C22orf15, CST5, H2BC15, MAD2L1, RPL9P19, ENSG00000249264, MROCKI, DTX2P1-UPK3BP1-PMS2P11, C21orf58, ZNF578, RNU6-954P, ATL3, PLEKHH3, ITPR3, ELL, DNAJB11, ALDH1L1-AS2, THBD, SERPINA2, GABRB3,
AQR, TIALD, ENSG00000276535, PHB1, GRIK4, AC068675.1, AP4B1-AS1, TWF2, PRDX3, TPM2, PDZPH1P, AC078929.1, IGHV3-29, RRAS, CNGA4, LOC102724479, SLC35D1, AL161669.3, ENSG00000259685, MIR1250, UBE2D4, LURAP1L, RREB1, ICA1L, LANCL1,
BCORL1, SMAD1-AS2, ENSG00000213204, ENSG00000279366, SHMT1, RN7SL717P, AC010333.1, SURF2, PHKG2, UXT-AS1, CABP1, LRRC73, RNF130, NRIP1, NR6A1, AC090115.1, NMUR1, XRCC2, ENSG00000235848, SERTAD2, ZFP91, WAPL, ELANE, RNPC3-DT, SUGT1-DT,
ATAD3C, LRP11-AS1, LINC02253, BET1L, ENSG00000218586, ENSG00000176882, ENSG00000251026, LOC102724446, ZNF605, C19orf25, SNHG3, PAEP, AC103858.2, DCPS, LOC100128079, ENSG00000224358, STXBP5, ENSG00000259098, JAKMIP3, STAT5B, LINC00460, FZR1, ENY2, TMEM198, ENSG00000277583,
FAM3A, PFKFB2, DEK, CCDC88B, PRPF39-DT, PPCDC, NDUFV1, AGR2, PJA1, PTPRU, CEACAM1, ENSG00000259522, MSH4, LOC101927557, BRD2, RNU6-797P, ENSG00000272146, RASL12, LRRCC1, POLR2C, AL662844.4, IGLV3-6, GDAP2, POPDC3, UBXN1,
LOC389602, H4C11, CCM2, DISP1, BIN1, GNS, YIPF1, RILP, ENSG00000257097, PRPS1L1, SLC25A48, SACK1G, NIF3L1, ERP44, ZFP36L1, PODXL2, ENSG00000229862, MIER3, AP001432.1, TMEM230, GRAMD1C, PPP1R42, KRTAP4-11, AC027307.1, LOC124904917,
LOC100421093, PM20D2, CTNND2, ENSG00000245526, TIAF1, DNAJC8, STX6, LINC01572, ENSG00000267530, KCNB1, ATP8B4, CA12, PTPRK, TMPO, H2BC4, ENSG00000270378, EXD3, TTF2, DDB2, ENSG00000240050, ITPKB, CLEC4OP, ENSG00000257767, ENSG00000276302, CHKB-CPT1B,
ZNF341-AS1, AC002472.1, ENSG00000270504, IGKV4-1, SNN, KBTBD6-DT, FOXK2, ARHGDIA, SH3BP2, LOC124905166, PAWRP1, ENSG00000228274, MIR6090, PLEKHH2, BRICD5, THAP2, CEP85, AC007620.2, SEPSECS, NDUFS4, AL023803.3, TAOK1, TPPP, AL138831.1, TAF1C,
ENSG00000236751, SPTY2D1, RN7SL444P, ENSG00000223612, SAMD4A, SNX21, SLC30A6-DT, ABCA5, RAB3IL1, CIBAR1-DT, CNNM4, NORAD, SEC24D, ENSG00000272801, ENSG00000272677, ENSG00000267986, SMAD5, PDGFB, RBM45, KDM7A-DT, ENSG00000273189, TLCD3B, KANK2, AL133343.1, XPR1,
ENSG00000233098, EPS15L1, AL136172.1, PSMC1, SLC19A2, OR2H1, TDH, KAT7, ENSG00000278400, ADGB, TERF2, KIDINS220, RBFOX2, RNA5SP229, ASB16, MAP3K7CL, CCL18, HS3ST5, CERS2, ZCWPW1, TCN2, AL355297.2, CAPN7, POLG2, AKT3,
ZNF530, LRRC2-AS1, CAT, LOC100130357, RPP25L, PHF20L1, NUDT3, COTL1, DQX1, PTPRF, ECPAS, ZNF776, PARL, RASGRP1, KALRN, ENSG00000232080, SLC39A11, HSPA5, CDYL-AS1, ZNF20, FAM86B2, AL354861.3, RBBP6, SRRT, SUN2,
GBA1, ZNF229, EGFLAM-AS2, ENSG00000261303, CAMSAP2, ZNF438, EXO5, DIP2B, OR7E128P, SPECC1L, ATP6V1E1, FASTK, RNU5E-4P, GLRX3, AP000432.1, LINC01132, RRAGB, CAPN14, APMAP, ENSG00000279605, ZNF496, CKAP2, DIAPH1, DUSP1, MLH1,
CACFD1, KDSR-DT, ZNF692, EMC3, ANKHD1-EIF4EBP3, AK4, ENSG00000253698, IGHV4-30-2, ADAM11, SPEG, GSN-AS1, TTBK1, GNRHR2, B3GNT6, ENSG00000260899, AC022511.1, KLF4, ENSG00000279164, COMMD3, AC211476.2, ENSG00000204818, MROH1, MINCR, MATN2, ENSG00000271741,
POLR3H, WSB2, BRAF, LGALS8-AS1, ENSG00000253395, ZNF442, OCIAD2, TMED3, SUGT1P3, ENSG00000277718, ENSG00000233891, PPP1R15A, ANKRD7, DYRK3, NEUROG2, MRPL16, MIR185, MRPS30-DT, PMM1, MDH1, ENSG00000254027, ENSG00000124593, CD44-DT, AC027801.3, MYL10,
LMO1, PHYHIPL, AC008115.1, C1orf122, AL049569.1, RBM14-RBM4, EIF1AY, IPO8, ENSG00000272645, ENSG00000233975, USP48, ENSG00000253720, RAP2C, ENSG00000229068, ZXDC, MAST3, ZFPL1, CABP1-DT, AP001437.1, ENSG00000279243, PDE1B, GIT2, ENSG00000228323, LINC01629, CGAS,
CERT1, SMIM14-DT, SHANK2, ENSG00000268997, FBLN7, CRTC1, OTOGL, MALSU1, KLHL12, ARG2, BUB1, CCDC32, GAR1-DT, AC136475.5, AL121672.1, PCBP4, LACTB2, IL18R1, UST, FAM222A-AS1, HS3ST3B1, PRMT2, ENSG00000242531, TSPAN9, CCNB1
